Organism: Saccharomyces cerevisiae S288C
Source: Gene Ontology annotations
Aspect: biological process
Evidence codes: IDA direct assay

Genes annotated directly (1):
- HOF1 (formin-binding protein HOF1): involved in, IDA PMID:30076201

Further genes annotated to more specific terms (7):
AIM7, BBC1, CRN1, LSB1, PIN3, SLA1, SLA2

GO term: negative regulation of actin nucleation
Any process that stops, prevents, or reduces the frequency, rate or extent of actin nucleation, the initial step in the formation of an actin filament in which actin monomers combine to form a new filament.
Identifier: GO:0051126
Synonyms: down regulation of actin nucleation; down-regulation of actin nucleation; downregulation of actin nucleation
Parent terms: is a regulation of actin nucleation; is a negative regulation of cytoskeleton organization; is a negative regulation of supramolecular fiber organization
Regulates: negatively regulates actin nucleation
Child terms with annotated genes: negative regulation of Arp2/3 complex-mediated actin nucleation (7)
